Organism: Danio rerio
Source: Alliance of Genome Resources disease annotations
Evidence codes: IEA electronic annotation

Associated genes (2):
- ahr1a (aryl hydrocarbon receptor 1a): implicated via orthology, IEA based on AHR (Hsa)
- ahr1b (aryl hydrocarbon receptor 1b): implicated via orthology, IEA based on AHR (Hsa)

Disease: retinitis pigmentosa 85
A retinitis pigmentosa that has material basis in homozygous or compound heterozygous mutation in AHR on chromosome 7p21.1.
Identifier: DOID:0112142
Synonyms: RP85
Parent terms: is a autosomal recessive disease; is a retinitis pigmentosa
